Organism: Homo sapiens
Source: Harmonizome dataset GWASdb SNP-Phenotype Associations
Set type: phenotype
Association: gene-phenotype associations by manual GWAS curation
Measurement: genetic association by data aggregation from genome-wide association and other genetic association studies

Genes (717):
APOE, NOD2, IL23R, IL33R, CCHCR1, ATG16L1, PLCE1, ALDH2, CARD9, IL18RAP, PSCA, IL18R1, ADH1B, TOMM40, SLC9A4, LPA, HECTD4, LDLR, ZMIZ1, CHEK2, SNX20, PRKAA1, SMAD7, TNFSF15, PTPN2,
PUS10, MST1, APEH, NKX2-3, SLC9A2, UBE2L3, SBNO2, RUNX1, OTUD3, LACC1, ACAD10, CARINH, HEATR3, FCGR2A, BSN, JAZF1, SLC52A3, INAVA, IL1R1, DNAH11, PDE4D, RTEL1, SMAD3, THADA, GPR65,
RET, CLN3, CCNY, BTNL2, IL36R, NR5A2, SEMA6A, GNA12, CSGALNACT2, KSR1, SP140, PLCL1, RASGEF1A, BARX1, IFNGR2, CRTC1, GFRA1, FUT2, PLOD3, DENND1B, STAT3, ZGPAT, AMT, XBP1, CDKAL1,
CHRM2, ESRRG, ADH4, LOC285626, ST6GAL1, FCRL6, PTPDC1, MUC1, SCAMP3, POU2AF3, TYK2, LRFN2, IL10, CEP43, CT83, CREBRF, MAML2, DSCAM, GSDMB, BANK1, PCSK7, POU2AF2, ATG16L2, LY6K, TTL,
NFKB1, ANKRD55, MCC, PEBP4, TRAFD1, BRAP, DAP, CCDC63, RNASET2, TMEM258, SMG6, SLC22A17, WWOX, KIR2DS4, CACNA2D1, GCKR, ERAP2, LSP1, FRMD4A, BNIP1, TEX41, PPP5C, LAMA5, APOA1, CADM2,
ITPR2, POLD3, RSPO3, ADARB2, TNFSF8, AGBL4, KHDRBS2, PES1, KIF21B, SYK, SCUBE1, DNMT3A, ITLN1, DIP2B, SIK3, HMGCR, NANP, ZBTB20, GPR35, PTGIR, HECW1, ERC2, IL2RA, TAP1, KCNQ2,
RHPN2, CSNK1A1, BACH2, PARK7, CPEB4, SCN3A, SLC2A9, CNTN5, ATXN1, PER3, SLC22A23, ZNF365, MACROD2, SORCS1, HSP90AA6P, SLC22A3, ELF1, MTMR3, CHD9, TEX9, MLN, SFMBT1, CDH1, NOC3L, ABCG8,
NKD1, SLAIN2, NRG1, SLC26A9, MLPH, CAVIN1, MYNN, SKAP2, ZFP90, TCF4, CYLD, DAG1, SLC39A6, IL17REL, IL7R, JAK2, SLCO1B1, C1orf21, CCND2, WHRN, RELN, NPAS3, LAMC1, SEMA5B, OCA2,
TMC1, GREM1, TCTA, MTAP, NRAD1, ABHD1, CDH17, OSBPL3, C1orf141, FKBP1A, SLC22A4, KANK1, HLA-DQB1, SREBF2, NOTCH1, DGKH, TFDP1, IKZF3, LYRM4, RHOA, FCHSD2, TBX3, ALDH1A2, EYS, NICN1,
IL26, BCAS3, TSPAN11, ZFAND5, LOC100288181, SGF29, FAM167A, CD244, ST6GAL2, LY6D, PSORS1C3, CUBN, AMPH, TBL2, TRPC4, ABCC8, ADAD1, HSPA12A, MTX1, GRK5, SHROOM3, PTPRM, SULT1A1, TRIM46, TSBP1,
USP4, ADH1C, ATF1, PAK6, POSTN, USP18, DOCK9, JAZF1-AS1, SLC35D1, STAT6, CACNA2D3, HDAC9, APBB1IP, AXDND1, TACC2, HLA-DPA1, ATXN2L, LOC285484, LGR4, SPNS1, BBX, CIITA, TPH2, NELL1, DCBLD1,
ITGA9, LOC646762, BSN-DT, HLA-DOB, ADH1A, THOC5, CLYBL, TRPM3, HLA-DQA1, GNG4, DNAI4, CDC42SE2, IL1RAP, WDR27, CAMK2G, SYNJ2, SPARCL1, BCAT1, LDLRAD3, IL3, MYH16, CALCR, ABLIM1, CARD8, MALRD1,
SATB2, ARHGEF10L, LINC00303, HCG18, DOCK2, SLC51A, RAPGEF5, ABHD6, ECPAS, GRID1, TAB1, AGBL1, ERICH5, TMEM47, MIER1, RAPGEF6, IQCB1, APOC1, ACSL6, RUFY4, ZKSCAN1, CLPB, OSMR, DSG1, LAMB1,
ZDHHC23, SNTB1, COL5A1, CELSR1, GNAI2, ZBTB16, ZFAND4, F11, CNTNAP2, CAPZB, CCDC169, GPSM3, LOC728637, SMAD6, RUNX3, HCN1, BPTF, SDR9C7, CIBAR2, ANKRD44, ZNF664-FAM101A, FER1L5, XDH, CPS1, PTPRJ,
KLHL32, TRAPPC9, APP, CYRIB, FRMD3, CXCR2, TCERG1L, HIKESHI, TRAIP, MECOM, RIC1, CCDC38, FOS, ADH6, TBC1D26, CCDC117, CAMKV, ANTXRL, RALGDS, IP6K1, SMTNL2, ATE1, TSC22D2, BDNF-AS, AKAP13,
CAPN5, NCF4, SUGT1P3, GUCY1A2, PRIM2, FRMD5, FADS1, FNIP1, SND1, PCDH7, ZFPM2, TTC6, SUPT3H, CACNA1C, NEDD4L, RYR2, AIG1, ARFGEF1, MDGA2, SPMIP2, SHLD1, EGFR, MAGI1, GALNT1, MAP2,
KCNIP1, ISM1, BATF, IL1R2, BRD2, WDFY3, TDRD9, PLCG2, MUC21, GJA8, MTHFR, EDAR, MST1R, UGT1A1, PRPF18, COL4A2, RADIL, MED20, ARC, PEX5L, PXDNL, ADAMTSL3, BMPR1B, CYP2C8, ELMO1,
TPK1, ZNF385D, ANKFN1, CHST11, FREM2, PCDH9, ERBB4, NRXN3, MON1A, ZNF532, COL11A2, TLE4, PRMT7, USP45, SMAD1, FDPS, PAX2, SLX9, AOX2P, KCNJ3, FGF12, DEUP1, LHPP, RPS6KA2, ALPK3,
GRIN2B, CADM1, NRG3, SDHAF3, PTPRD, NIPA1, RIMBP2, PCM1, ROR1, DLGAP1, MFHAS1, RHOU, LOC643339, CNTN4, NOTCH4, LOC100505498, ASH1L, SORCS3, LILRA4, DZIP1, EPHB2, MTDH, FBXO11, GRM8, MLLT3,
MEMO1, COL23A1, SOX5, DCLK1, CETP, LINC00540, SLC39A11, ARMC8, TET2, CHSY3, RSU1, KAZN, LIFR, ZEB1, SPON1, SORCS2, TNXB, SEMA3F, ATRNL1, CCDC91, PTPRT, HLA-DPB2, C6orf89, COL13A1, ASS1,
TFEC, SEZ6L, CLSTN2, SRD5A3, FBLN1, NGEF, LDB2, EIF3E, DNAJC13, RIT2, CNMD, TBC1D22A, VAMP3, KIAA1217, DOP1A, GBA3, PRR16, MACROD1, LIMCH1, KIF13B, KIAA1549L, ST6GALNAC3, ABCC11, GARIN1B, HS3ST4,
LOC339862, SERPINB11, UMODL1, SCHIP1, PCDH15, AKNAD1, ABCC2, RNF5, FBXL13, AGPAT1, CAPN13, HPSE2, TBC1D9, ASPA, SBF2, GLIS3, UBE2W, MAD1L1, NTM, LAMA2, TMEM132D, LUZP2, KCNB1, ELOVL6, ATP6V1E1,
LOC728755, ASTN2, IQCJ, MPP2, ZKSCAN2, AUTS2, BCL9, TMCC1, POU5F1, TRMT9B, ITGB2, MTR, SEMA4B, SNCA, SLC9A9, CLOCK, TMEM165, SRGAP1, CCDC174, SGK1, GALNTL6, LYN, TOX, ANKS1B, ARHGAP15,
NKAIN3, SEMA3E, CFAP61, SPTBN1, ENTREP2, NXPH1, MICOS10-NBL1, NUP160, CTIF, CD38, PDZRN3, SLIT1, MAN2B2, UTRN, DCAF4, SNAP25, LRP5L, FAM163A, TTN, SGCD, FGF6, DAB1, OSBPL1A, KIF16B, ABCC5,
SAMD3, LINC00578, PADI3, MGAT5B, SLC8A1, CSPP1, LDLRAD4, PELP1, IRAK3, PARD3B, LINC01621, KMO, CFAP299, FAM111B, FRMD6, CLIC5, TBC1D1, TCF19, EPHB1, AGER, PLCXD2, TAGAP, ROS1, PDCL2, ANKS1A,
GPC6, CHD2, KAT6B, MB21D2, OSBPL10, APAF1, VWA3B, CCDC88C, MYPN, POGLUT2, TNC, IKBIP, TAP2, ABCA8, ZFYVE1, PCNP, OTX2-AS1, GNG2, SLC2A5, CLUL1, SPATA6L, ARHGAP19, DSG3, MYO3A, TCF3,
VSTM4, RAB6B, SLCO1B3, SAXO6, CSMD1, CPM, ZNF311, CACHD1, NAALADL2, CD36, BRINP3, SULF2, CAMTA1, QPCT, CFB, HSD17B7, ELP2, NCKAP5, NBEA, GDPD4, CCDC85A, RBFOX3, HLA-DRA, FHIT, CSF2RB,
MARCHF11, SRPK1, LINS1, DPYSL2, NRDE2, COL19A1, SLC14A2, ZBTB11, TUBD1, HLA-DQA2, MIPEP, FERMT1, PDE8A, FLJ45872, TEK, HLA-C, AOX1, ARHGAP18, C15orf32, PLPPR5, SPOCK1, NOS2, NPSR1, COL25A1, CNTNAP5,
GRM5, SCUBE3, ITGB6, MINDY3, GRIN3A, RAB12, PPP2R2B, HLA-DQB2, ISX, ANXA11, MYO5B, WDR46, IMMP2L, SIDT1, SLC1A2, SGCZ, MIR99AHG

Gene list: morphological abnormality of the gastrointestinal tract
Abnormal structure of the gastrointestinal tract. (Human Phenotype Ontology, HP_0012718)
Link: http://jjwanglab.org/gwasdb/gwasdb2/gwasdb2/go_trait/HP:0012718
